Organism: Homo sapiens
Source: TargetScanHuman 8.0
Method: default predictions from seed matches in 3' UTRs; a lower score predicts stronger repression

Cumulative weighted context++ score -0.4 or lower (15):
ARMCX5, CAPZA1, GMFB, HERPUD1, PDGFA, RAB6A, RP11-770J1.4, RPS3, SUMF1, TCEAL4, TCEAL5, TDP2, TMEM248, TNFSF18, ZNF513

Score from -0.4 to -0.2 (137):
VTA1 CREB1 TTC28 EFR3A PPP1R2 ABCA13 RAB33B DUSP19 FOXA2 CRISPLD1 ADIPOR1 AP3M1 TRAM1 EIF2S2 BRINP3 ZNF436-AS1 SRSF5 STOM RAB23 COPS2 ANKRD13A PLPP3 COPS3 BIRC6 ARHGEF6
GATM FUBP1 LPGAT1 UBE2Z TMEM178A GAN ADO CDC6 UBE2H KLF10 EIF1AX TRIM63 ZNF436 BLMH RFX7 CTNNBIP1 RP11-17M16.1 BCL2L13 CCP110 MACROH2A1 N4BP2L1 PHAF1 SP2 CTNND2 N4BP2
FYN SHISA2 SLC30A6 TASP1 CRISPLD2 C1orf52 RAI2 CNOT7 DDX17 ZNF24 DPH3 CBLN2 GPR63 FAM117B BMPR1A SLITRK3 SAMD5 TENT2 DTWD1 SNTN NEDD9 RCAN2 NCS1 OPN3 RBMS1
HACD1 DKFZP434H0512 SLC16A14 RP11-382J12.1 TMEM130 XKR4 HMGN3 DNAJB9 BMI1 SWSAP1 SRPRA NCAPG CSTF1 AC016559.1 MED17 RSPO3 SOX13 SUGT1 ESRRG IRF2BP2 HYPK CHSY3 TPD52 CBX1 PDE1C
HTRA1 EFHD2 ACTR3 CMAS TMEM68 SNX30 FKBP1A KHSRP B4GALT2 TFEB CLK2 FAM76B WBP11 AZIN1 ARMC10 UBTD2 MBLAC2 NUDT11 ABLIM1 PPM1E TTC9 TCEAL3 CNTN3 KCNH7 BBX
SLC39A9 NDN DOCK4 PPIC FRS2 TMCO1 MINPP1 PATL1 PPP1R15B NDFIP1 RCAN1 JAZF1

Score weaker than -0.2, or not scored (791):
ABCA12, ABCE1, ABHD18, ABHD4, ABI2, ABL2, AC012215.1, ACBD5, ACTC1, ACTRT3, ACVR2B, ADAM12, ADAM19, ADAMTS15, ADAMTS2, ADCYAP1R1, AEBP2, AFDN, AFG2A, AGMAT, AGO3, AGPS, AHSA2P, AIPL1, AKAP11,
AMER1, AMN, AMOT, ANGPT2, ANKEF1, ANKHD1, ANKRD28, ANLN, AP1AR, AP3B1, APC, APLNR, APOOL, APP, APPBP2, ARFGEF2, ARHGAP20, ARHGEF5, ARL14EP, ARL5B, ARMC8, ARMCX6, ASXL2, ASXL3, ATF1,
ATG2B, ATP2B1, ATP2B4, ATP6AP1, ATP7A, ATXN1L, ATXN3, ATXN7, ATXN7L3, ATXN7L3B, B3GNT9, BACE1, BAG1, BAMBI, BAZ2B, BCL2, BDNF, BLCAP, BLTP3B, BMPR2, BNC2, BRI3BP, BRINP2, BRS3, BRWD3,
BTBD9, C2orf69, C5orf15, C6orf132, C6orf89, CACNA1C, CACNG4, CACUL1, CALML4, CAMK2A, CAMK4, CAND1, CAPRIN1, CAPZB, CBFA2T2, CBX6, CCDC144A, CCDC88C, CCNA2, CCND2, CCNT2, CD180, CD38, CDC37L1, CDC42BPA,
CDH11, CDH6, CDIP1, CDK13, CDK6, CDON, CDR2L, CEBPG, CELF1, CELSR2, CEP41, CEP43, CEP97, CFL2, CHMP3, CHRNE, CHST1, CISD3, CLCN5, CLDN18, CLPX, CLTC, CNIH1, CNNM2, CNTN1,
COBLL1, COG3, COL21A1, COLEC10, COMMD3-BMI1, COX20, CPEB2, CPEB3, CPSF7, CREB5, CREBRF, CREBZF, CSE1L, CSMD3, CSNK1A1, CSNK1G2, CTBP2, CTSO, CTTNBP2NL, CUL3, CYB5R4, CYCS, CYFIP1, CYFIP2, DAW1,
DCAF8, DCDC2, DCLK3, DCP2, DCUN1D1, DCUN1D5, DCX, DDHD1, DDX53, DENND2B, DHX40, DIAPH1, DICER1, DIMT1, DLC1, DLG5, DMD, DMRTA2, DMWD, DMXL1, DNAAF9, DNAJC3, DNAJC5, DNMT3A, DNPH1,
DOLPP1, DPY19L1, DPYSL5, DRP2, DSE, DSEL, DUSP7, DYNLL2, DYRK1A, DYRK2, EDEM3, EDNRB, EEFSEC, EFNA3, EIF2B2, EIF2S1, ELFN2, ELK4, ENAH, ENPP4, ENPP5, ENTPD1, EOMES, EPB41L1, EPB41L4A,
EPHB2, ERBB3, ERC1, ERLIN1, ERP44, ESCO1, ESRP2, ETFBKMT, ETNK1, ETS1, ETV5, EVX2, EXOG, EYA3, FAM107B, FAM114A1, FAM168B, FAM177A1, FAM53C, FAT3, FBN1, FBXL20, FBXL3, FBXL4, FBXO34,
FBXO40, FEM1C, FHL1, FIGN, FKBP14, FKBP5, FKBP7, FLT1, FNDC3A, FOSL2, FOXK1, FOXN2, FOXO3, FRK, FRMPD2, FYRD1, FYTTD1, FZD3, G3BP1, G6PC1, GAB1, GABPB2, GABRB3, GALNT5, GATAD2B,
GCA, GFPT2, GJA3, GJA9, GJC1, GLUD2, GNA13, GNAO1, GNB4, GNG2, GOLPH3L, GPAM, GPCPD1, GPM6B, GPR137C, GPR180, GPR27, GPR37, GPRASP2, GPRC5B, GRAMD1B, GRAP2, GRIN2B, GRM4, GRM5,
GRSF1, GSKIP, HAS2, HAS3, HCN1, HDAC2, HDAC7, HECW1, HECW2, HEXIM1, HHIP, HIF1AN, HNRNPD, HNRNPR, HNRNPU, HS2ST1, HTR2A, HTR7, ID4, IER5, IGF2R, IGLON5, IGSF10, IGSF3, IL18BP,
IL6ST, INIP, JAG2, JAKMIP2, KCNA4, KCNC2, KCNK10, KCNN3, KCNRG, KCNS2, KCNV1, KCTD9, KDM5B, KDM7A, KIAA1671, KIF26B, KIF3B, KLF8, KLHL11, KLHL23, KLHL24, KLHL42, KLHL7, KMT2A, KMT2D,
KPNA1, KRAS, L3MBTL4, LAMP2, LANCL3, LCLAT1, LCOR, LDLRAD4, LEMD3, LEPROTL1, LGALSL, LGI2, LHX4, LHX6, LIF, LIFR, LIG3, LIMS1, LINC03122, LLPH, LMCD1, LMLN, LONRF3, LOXL4, LPIN1,
LPP, LRIG2, LRP6, LRRC40, LRRC59, LYSET, LYSMD3, LZIC, MAP1B, MAP7D2, MAPK1, MAPK14, MAPK1IP1L, MAPRE2, MAPRE3, MARCHF3, MATR3, MAU2, MAZ, MBOAT2, MCM5, MDH2, MED1, MED12L, MED7,
METAP1, MFAP1, MFAP2, MFAP3L, MGAT2, MID2, MIDEAS, MIGA2, MLEC, MMGT1, MOB1A, MOSPD2, MPV17L, MPZ, MRFAP1, MRPL45, MSI2, MTDH, MTMR12, MTMR3, MTX3, MXD1, MYCBP, MYLK3, MYO1C,
NAA38, NCOA4, NDUFB9, NDUFC2, NEBL, NECTIN3, NETO1, NEURL1B, NFAT5, NFATC3, NFE2L1, NFIA, NFIB, NIPA2, NKAIN1, NKAIN2, NKAPD1, NKRF, NLGN2, NLK, NOL4L, NOTCH2, NPAS3, NRIP1, NRP2,
NRXN1, NSD1, NTNG1, NUAK1, NUDT5, NUFIP2, NUP35, NXF1, OAZ1, OCIAD2, OGFRL1, OGT, OIP5, ONECUT1, ONECUT2, OPCML, OSBP, OSBP2, OSER1, OSTC, OTUD4, PABPC1, PAK3, PAPPA, PAX5,
PAX7, PCDH17, PCDH7, PCDHA1, PCDHA10, PCDHA11, PCDHA12, PCDHA13, PCDHA2, PCDHA3, PCDHA4, PCDHA5, PCDHA6, PCDHA7, PCDHA8, PCDHA9, PCDHAC1, PCDHAC2, PCLAF, PCNX1, PDAP1, PDCD4, PDE11A, PDE1B, PDE3A,
PDE7A, PDLIM5, PDP1, PDPK1, PDXK, PEX13, PFKM, PGAP1, PGM2L1, PGM3, PGRMC1, PHACTR4, PHC2, PHF3, PHLPP2, PIK3IP1, PIK3R1, PIK3R3, PIM2, PITPNA, PKP1, PLA2G12A, PLAG1, PLCB1, PLD1,
PLEKHA3, PLEKHA8, PLG, PLPP6, PLPPR4, PLXNC1, POLG, POLR1C, POLR1D, PPARGC1A, PPAT, PPIG, PPIP5K2, PPL, PPM1A, PPP1R1B, PPP2R5C, PPP2R5D, PRDM16, PRELID2, PRICKLE1, PRKAA2, PRKAB2, PRPF38B, PRR14L,
PRR3, PRRC2C, PRRG3, PRRX1, PRSS12, PSD3, PSPC1, PTAR1, PTCHD1, PTDSS2, PTGER3, PTPN4, PTPRD, PUM2, PURA, PWWP2A, QKI, QTMAN, RAB39B, RAB3C, RAB3GAP2, RAB4A, RAB6B, RAB9B, RAD51L3-RFFL,
RAD54L2, RANBP2, RAP1A, RAPGEF2, RARB, RASEF, RBFOX2, RBMS3, RC3H1, RCC2, RCOR1, RDX, REST, REV3L, RFFL, RHOQ, RIMKLA, RIMOC1, RIMS1, RIPOR2, RLIM, RND3, RNF103-CHMP3, RNF141, RNF180,
RNF217, RNF38, ROCK1, RORA, RP11-315D16.2, RSF1, RSPH10B, RTCA, RTN3, RUNX1T1, RYBP, RYK, S1PR1, SAMD4A, SATB1, SCN1A, SCN4B, SCN7A, SCRN3, SELE, SENP1, SEPHS1, SEPTIN11, SERPINC1, SESN3,
SESTD1, SETD3, SETD7, SETD9, SH3BGRL, SH3KBP1, SH3PXD2A, SHANK2, SHC2, SHOC2, SHROOM4, SIAH2, SIK2, SIPA1L1, SIX1, SLC17A8, SLC20A2, SLC23A2, SLC30A4, SLC35F1, SLC38A1, SLC44A1, SLC4A5, SLC5A3, SLC60A1,
SLC7A2, SLIT2, SLX4IP, SMAD2, SMAD5, SMAD7, SMAD9, SMARCAD1, SMC6, SMIM12, SMIM13, SNIP1, SNX1, SOCS5, SOS2, SOX1, SOX11, SOX6, SPATS2L, SPCS3, SPEM1, SPINDOC, SPPL3, SPRED1, SPRY1,
SPRY3, SPRYD4, SPTSSA, SREK1, SRPK2, SRPRB, SRPX2, SSBP2, SSR2, ST13, ST3GAL6, STAT3, STK24, STRN, STRN3, STX16, STYX, SUSD6, SYNCRIP, SYT14, SYT2, SZRD1, TANC2, TARDBP, TBC1D15,
TBC1D20, TBC1D30, TBL1X, TBX15, TBX5, TCEANC2, TCERG1, TCF4, TEAD1, TECPR2, TET1, TET3, TFDP2, TGFA, TGFBR1, THBS1, THSD4, TIAL1, TIMM8B, TIPRL, TLCD3B, TLE3, TLK2, TM9SF3, TMBIM6,
TMED7, TMEM121B, TMEM164, TMEM178B, TMEM43, TMEM65, TMSB15B, TMX4, TNFAIP8, TNFSF15, TNFSF4, TNKS, TNKS2, TNPO1, TNRC6C, TPM3, TRA2B, TRIB2, TRIM24, TRIM44, TSPYL1, TSR2, TTBK2, TTL, TTLL7,
TTYH3, TUB, TXLNG, UBE2F, UBE2G1, UBE2K, UBE2V2, UBE2W, UBFD1, UBN1, UBQLN2, UBR1, UBXN7, UHMK1, ULK2, UNC5D, UNKL, USP15, USP34, USP36, USP37, USP8, UTP14C, VANGL1, VASH1,
VCL, VCPIP1, VGLL3, VKORC1L1, VPS37C, VPS53, WDR37, WDTC1, WIPF2, WNK1, WNK3, XBP1, XPO1, YOD1, YTHDF3, YWHAG, ZBED4, ZBTB10, ZBTB20, ZBTB41, ZBTB5, ZC3H12B, ZCCHC14, ZDHHC21, ZDHHC23,
ZDHHC24, ZFAND5, ZIC2, ZNF148, ZNF281, ZNF366, ZNF423, ZNF507, ZNF518B, ZNF618, ZNF697, ZNF704, ZNF800, ZNRF2, ZSWIM5, ZSWIM6

microRNA family: miR-330-3p.2 (seed AAAGCAC)
Members: hsa-miR-6835-3p AAAAGCACUUUUCUGUCUCCCAG
